# secondary motor neuron

Organism: Danio rerio
Source: Alliance of Genome Resources curated wild-type expression
Aspect: zebrafish anatomy

Motor neurons that develop several hours later than primary motoneurons and sprout axons several hours after the primary motor growth cones have extended to the periphery.  They have smaller cell bodies and are located more ventrally and laterally in the spinal cord than primary motoneurons. Axons usually project directly out of the spinal cord with no apparent contact with the Mauthner axon and are positioned lateral to the Mauthner axon in their path to the ventral root.  Secondary motoneurons have smaller fields, which can overlap one another, and innervate many fewer muscle fibers than primary motoneurons.

Genes expressed here (10):
- fignl1 (fidgetin like 1): (Pharyngula:Prim-5, immunohistochemistry) PMID:29535193; (Hatching:Long-pec, immunohistochemistry) PMID:29535193
- alcama (activated leukocyte cell adhesion molecule a): (Larval:Protruding-mouth, immunohistochemistry) PMID:25231761; (Pharyngula:Prim-5, immunohistochemistry) PMID:10102505; 16 more
- bicd1a (BICD cargo adaptor 1a): (Pharyngula:Prim-5, RNA in situ) PMID:31541015
- isl1a (ISL LIM homeobox 1a): (Pharyngula:Prim-5, RNA in situ) PMID:16502420
- met (MET proto-oncogene, receptor tyrosine kinase): (Hatching:Long-pec, RNA in situ) PMID:18664287
- olig2 (oligodendrocyte lineage transcription factor 2): (Hatching:Long-pec, RNA in situ) PMID:23345245
- lhx3 (LIM homeobox 3): (Pharyngula:Prim-5, RNA in situ) PMID:16502420; (Pharyngula:Prim-5, immunohistochemistry) PMID:9441677; 1 more
- isl2a (ISL LIM homeobox 2a): (Hatching:Long-pec, RNA in situ) PMID:17045256
- lhx4 (LIM homeobox 4): (Pharyngula:Prim-5, immunohistochemistry) PMID:25231761
- bicd1b: (Pharyngula:Prim-5, RNA in situ) PMID:31541015

Identifier: ZFA:0009247
Synonyms: secondary motoneuron
Parent terms: is a motor neuron; is a secondary neuron
